# dolichyl pyrophosphate Man9GlcNAc2 alpha-1,3-glucosyltransferase activity

Organism: Aspergillus nidulans FGSC A4
Source: Gene Ontology annotations
Aspect: molecular function
Evidence codes: IBA biological aspect of ancestor

Catalysis of the addition of the first glucose residue to the lipid-linked oligosaccharide precursor for N-linked glycosylation; the transfer of glucose from dolichyl phosphate glucose (Dol-P-Glc) on to the lipid-linked oligosaccharide Man(9)GlcNAc(2)-PP-Dol.

Genes annotated directly (1):
- ANIA_04864 (dolichyl-P-Glc:Man(9)GlcNAc(2)-PP-dolichol alpha-1,3-glucosyltransferase): enables, IBA

Identifier: GO:0042281
Synonyms: dolichyl-P-Glc:Man9GlcNAc2-PP-dolichyl glucosyltransferase activity
Parent terms: is a dolichyl-phosphate-glucose-glycolipid alpha-glucosyltransferase activity
